apoptotic DNA fragmentation (GO:0006309)
Caenorhabditis elegans, WormEnrichr library GO Biological Process AutoRIF Predicted zscore

Set type: genes predicted for the term from their co-expression with genes already linked to it

Genes (200):
rsp-6, blos-4, cyn-10, ung-1, C16C10.4, bud-31, Y42H9AR.4, set-14, apc-11, cic-1, elb-1, snr-4, chdp-1, T05H4.11, eelo-1, cyk-4, mei-1, F09G2.2, F22B5.10, hda-3, swsn-7, bra-2, cpsf-4, snr-1, dscc-1,
ced-2, idi-1, Y4C6B.1, sex-1, ani-1, C36B1.14, mdt-28, mxl-1, B0025.4, Y82E9BR.17, lsm-1, rpb-3, par-2, scc-1, K05C4.7, snr-2, mdt-10, tres-1, ubc-16, rpb-5, EEED8.15, snrp-3, orc-4, swsn-6, lin-54,
lin-37, cks-1, B0432.10, F26A1.1, pmlr-1, cdc-5L, dnj-22, wac-1.2, F25H2.4, bub-3, mdt-20, sys-1, C55A6.10, mrg-1, cbpl-1, W09C3.4, smo-1, Y37E11AL.3, sao-1, zen-4, npp-18, csn-5, rfc-3, M01E11.1, C50B6.3,
ing-3, asd-1, fsn-1, atz-1, rfc-2, ssup-72, C03D6.9, hrpa-1, blos-1, riok-2, inx-2, sgo-1, pqn-51, snr-3, pcn-1, set-1, F54D5.5, rpb-6, ubc-9, cyb-3, tam-1, nrd-1, Y69A2AR.28, M142.8, rnp-4,
skp-1, pot-1, Y66D12A.8, emb-1, cdl-1, Y39G8B.2, coq-4, nmat-2, mis-12, D1046.18, dnsn-1, ZK484.3, tost-1, grp-1, ubxn-4, sam-4, cpf-2, R166.3, plp-1, bath-9, cdc-6, rsp-4, C08B11.9, ccz-1, gfl-1,
cdt-1, icp-1, dnj-23, chin-1, F28F8.9, C02B10.4, rsp-2, F49C12.11, F52D10.2, fbxc-51, F36D3.1, chk-1, pola-1, attf-2, gtf-2H3, ced-9, mif-3, E02D9.1, rnp-3, smc-5, C43E11.12, lsy-22, sftb-6, T05H10.4, pbrm-1,
ubh-2, ubc-3, saps-1, pid-3, snfc-5, haps-1, tdpt-1, unc-59, T28C6.10, mals-1, erh-2, rpb-12, mag-1, atg-18, fndc-1, elof-1, C02F5.13, phip-1, ska-1, brc-1, bir-1, htz-1, kbp-2, dpy-30, lido-9,
rnp-2, pabp-2, T19H12.2, hmg-1.2, psf-3, B0205.1, rad-51, Y106G6H.14, cfim-1, T20B12.7, rpb-7, taf-13, tipn-1, jhdm-1, rpa-2, his-72, blos-9, hpl-2, swsn-2.2, snr-6, tsr-2, csc-1, snu-13, pig-1, hel-1
